Compound: Rescula
Species: Homo sapiens
Database: DSigDB
Evidence: approved drug, PubChem bioassay activity

Targets (3):
- TDP1 (tyrosyl-DNA phosphodiesterase 1): Potency 7.4993 uM
- AR (androgen receptor): Potency 8.4852 uM
- TP53 (tumor protein p53): Ratio Potency (uM) 33.4915 uM
